Relations of Homo sapiens ULK2 in MSigDB transcription factor motif sets, through Pathway Commons

ULK2 has its expression controlled by FOXO4.